Neurotrophic factor-mediated Trk receptor signaling
Homo sapiens, Harmonizome dataset PID Pathways

Link: http://public.ndexbio.org/#/network/774988f5-6194-11e5-8ac5-06603eb7f303
Set type: pathway
Association: protein-pathway associations from curated pathways
Measurement: association by literature curation

Genes (60):
- CRK (CRK proto-oncogene, adaptor protein)
- DYNLT1 (dynein light chain Tctex-type 1)
- DOCK1 (dedicator of cytokinesis 1)
- HRAS (HRas proto-oncogene, GTPase)
- SHC1 (SHC adaptor protein 1)
- CCND1 (cyclin D1)
- PRKCI (protein kinase C iota)
- MAGED1 (MAGE family member D1)
- MCF2L (MCF.2 cell line derived transforming sequence like)
- RHOG (ras homolog family member G)
- NEDD4L (NEDD4 like E3 ubiquitin protein ligase)
- CDC42 (cell division cycle 42)
- NRAS (NRAS proto-oncogene, GTPase)
- PRKCZ (protein kinase C zeta)
- MAPK1 (mitogen-activated protein kinase 1)
- BDNF (brain derived neurotrophic factor)
- NTF3 (neurotrophin 3)
- MATK (megakaryocyte-associated tyrosine kinase)
- RAC1 (Rac family small GTPase 1)
- RHOA (ras homolog family member A)
- GAB2 (GRB2 associated binding protein 2)
- NTF4 (neurotrophin 4)
- NGF (nerve growth factor)
- SHC2 (SHC adaptor protein 2)
- DNM1 (dynamin 1)
- FRS3 (fibroblast growth factor receptor substrate 3)
- GIPC1 (GIPC PDZ domain containing family member 1)
- MAP2K1 (mitogen-activated protein kinase kinase 1)
- FRS2 (fibroblast growth factor receptor substrate 2)
- SOS1 (SOS Ras/Rac guanine nucleotide exchange factor 1)
- RAPGEF1 (Rap guanine nucleotide exchange factor 1)
- NTRK1 (neurotrophic receptor tyrosine kinase 1)
- PTPN11 (protein tyrosine phosphatase non-receptor type 11)
- PIK3CA (phosphatidylinositol-4,5-bisphosphate 3-kinase catalytic subunit alpha)
- NTRK3 (neurotrophic receptor tyrosine kinase 3)
- PIK3R1 (phosphoinositide-3-kinase regulatory subunit 1)
- RGS19 (regulator of G protein signaling 19)
- DNAJA3 (DnaJ heat shock protein family (Hsp40) member A3)
- RASA1 (RAS p21 protein activator 1)
- GAB1 (GRB2 associated binding protein 1)
- CRKL (CRK like proto-oncogene, adaptor protein)
- SHC3 (SHC adaptor protein 3)
- ELMO1 (engulfment and cell motility 1)
- TIAM1 (TIAM Rac1 associated GEF 1)
- NGFR (nerve growth factor receptor)
- NTRK2 (neurotrophic receptor tyrosine kinase 2)
- RAP1B (RAP1B, member of RAS oncogene family)
- ABL1 (ABL proto-oncogene 1, non-receptor tyrosine kinase)
- MAPK3 (mitogen-activated protein kinase 3)
- RASGRF1 (Ras protein specific guanine nucleotide releasing factor 1)
- RAP1A (RAP1A, member of RAS oncogene family)
- SQSTM1 (sequestosome 1)
- GRB2 (growth factor receptor bound protein 2)
- RIT2 (Ras like without CAAX 2)
- FAIM (Fas apoptotic inhibitory molecule)
- EHD4 (EH domain containing 4)
- STAT3 (signal transducer and activator of transcription 3)
- SH2B1 (SH2B adaptor protein 1)
- RIT1 (Ras like without CAAX 1)
- PLCG1 (phospholipase C gamma 1)
